CDHR5
Homo sapiens, Enrichr library BioPlex 2017

Set type: proteins that physically interact with the named protein or belong to its complex
Resource: http://bioplex.hms.harvard.edu/

Genes (10):
RETSAT, LGALS1, FITM2, UFSP2, JMJD8, EFNB1, MBLAC2, SORL1, LEMD3, XPO7
